Organism: Mus musculus
Source: Enrichr library MGI Mammalian Phenotype Level 4 2024
Set type: genes associated with a phenotype
Resource: http://www.informatics.jax.org/

Genes (23):
- Brip1 (BRCA1 interacting protein C-terminal helicase 1)
- Cep63 (centrosomal protein 63)
- Chd7 (chromodomain helicase DNA binding protein 7)
- Ctcfl (CCCTC-binding factor like)
- Dmrtc2 (doublesex and mab-3 related transcription factor like family C2)
- Ebf2 (early B cell factor 2)
- Fance (Fanconi anemia, complementation group E)
- Fgf9 (fibroblast growth factor 9)
- Kit (Kit proto-oncogene receptor tyrosine kinase)
- Lhcgr (luteinizing hormone/choriogonadotropin receptor)
- Lrat (lecithin-retinol acyltransferase (phosphatidylcholine-retinol-O-acyltransferase))
- Meiosin (meiosis initiator)
- Ncoa1 (nuclear receptor coactivator 1)
- Nek1 (NIMA (never in mitosis gene a)-related expressed kinase 1)
- Oca2 (oculocutaneous albinism II)
- Psmc3ip (proteasome (prosome, macropain) 26S subunit, ATPase 3, interacting protein)
- Pum1 (pumilio RNA-binding family member 1)
- Rpl10l (ribosomal protein L10-like)
- Sh2b1 (SH2B adaptor protein 1)
- Slc4a2 (solute carrier family 4 (anion exchanger), member 2)
- Tgfb2 (transforming growth factor, beta 2)
- Trp53 (transformation related protein 53)
- Wwox (WW domain-containing oxidoreductase)

Set: Testis Hypoplasia MP:0001940
